Organism: Rattus norvegicus
Source: Gene Ontology annotations
Aspect: biological process
Evidence codes: IEA electronic annotation; ISO sequence orthology; ISS sequence or structural similarity

Genes annotated directly (5):
- Kmt2a (lysine methyltransferase 2A): involved in, IEA; ISO
- Lyl1 (LYL1, basic helix-loop-helix family member): involved in, ISS; ISO
- Mfap5 (microfibril associated protein 5): involved in, ISO
- Tgfbr3 (transforming growth factor beta receptor 3): involved in, ISO
- Zfp36l2 (zinc finger protein 36, C3H type-like 2): involved in, IEA; ISO

Genes annotated directly: acts upstream of or within, ISO (13):
- Sp1 (Sp1 transcription factor)
- Bcr (BCR activator of RhoGEF and GTPase)
- Sp3 (Sp3 transcription factor)
- Cbfb (core-binding factor subunit beta)
- Gata2 (GATA binding protein 2)
- Hoxb3 (homeo box B3)
- Hoxb4 (homeo box B4)
- Mpl (MPL proto-oncogene, thrombopoietin receptor)
- Hoxa9 (homeobox A9)
- Adar (adenosine deaminase, RNA-specific)
- Tal1 (TAL bHLH transcription factor 1, erythroid differentiation factor)
- Runx1 (RUNX family transcription factor 1)
- Meis1 (Meis homeobox 1)

Further genes annotated to more specific terms (4):
- Cdk5rap3 (CDK5 regulatory subunit associated protein 3)
- Ncor1 (nuclear receptor co-repressor 1)
- Smarca4 (SWI/SNF related BAF chromatin remodeling complex subunit ATPase 4)
- Zfpm1 (zinc finger protein, multitype 1)

GO term: definitive hemopoiesis
A second wave of blood cell production that, in vertebrates, generates long-term hemopoietic stem cells that continuously provide erythroid, myeloid and lymphoid lineages throughout adulthood.
Identifier: GO:0060216
Synonyms: definitive haemopoiesis; definitive hematopoiesis
Parent terms: is a hemopoiesis
Child terms with annotated genes: definitive erythrocyte differentiation (5)
